Organism: Rattus norvegicus
Source: Alliance of Genome Resources disease annotations
Evidence codes: IEA electronic annotation

Associated genes (1):
- Lhcgr (luteinizing hormone/choriogonadotropin receptor): implicated via orthology, IEA based on LHCGR (Hsa)

Disease: familial male-limited precocious puberty
An endocrine system disease characterized by onset in early childhood of accelerated growth, early development of secondary sexual characteristics, and reduced adult height in males only that has material basis in heterozygous mutation in the LHCGR gene on chromosome 2p16.3.
Identifier: DOID:0111545
Synonyms: familial gonadotrophin-independent sexual precocity; familial gonadotropin-independent male-limited sexual precocity; familial gonadotropin-independent sexual precocity; familial precocious puberty; familial testotoxicosis; FMPP
Parent terms: is a autosomal dominant disease; is a Precocious Puberty
